microRNA set: negative regulation of cardiac muscle contraction (GO:0055118)
Species: Homo sapiens
Database: miEAA, GO Annotations indirect mature

microRNAs (47):
hsa-miR-410-3p, hsa-miR-3941, hsa-miR-511-3p, hsa-miR-335-5p, hsa-miR-125a-5p, hsa-miR-548az-3p, hsa-miR-10a-5p, hsa-miR-4676-5p, hsa-miR-3689b-5p, hsa-miR-126-3p, hsa-miR-190a-3p, hsa-miR-4679, hsa-miR-3689a-5p, hsa-miR-142-3p, hsa-miR-3689f, hsa-miR-548ar-3p, hsa-miR-548f-3p, hsa-miR-362-3p, hsa-miR-7-5p, hsa-miR-3922-5p, hsa-miR-4789-5p, hsa-miR-603, hsa-miR-29b-3p, hsa-miR-575, hsa-miR-26a-5p,
hsa-miR-196b-5p, hsa-miR-34a-5p, hsa-miR-4789-3p, hsa-miR-5011-5p, hsa-miR-27a-3p, hsa-miR-4753-5p, hsa-miR-3689e, hsa-miR-5580-3p, hsa-miR-3163, hsa-miR-148b-3p, hsa-miR-3194-5p, hsa-miR-5582-3p, hsa-miR-329-3p, hsa-miR-548a-3p, hsa-miR-548g-3p, hsa-miR-548e-3p, hsa-miR-127-3p, hsa-miR-26b-5p, hsa-miR-9-5p, hsa-miR-1277-5p, hsa-miR-8485, hsa-miR-6858-3p
